Organism: Arabidopsis thaliana
Source: Gene Ontology annotations
Aspect: biological process
Evidence codes: IMP mutant phenotype

Genes annotated directly (1):
- PEL1 (Eukaryotic release factor 1 (eRF1) family protein): acts upstream of or within, IMP PMID:38149303

Further genes annotated to more specific terms (14):
- AT2G17975 (zinc finger (Ran-binding) family protein)
- AT2G18940 (Tetratricopeptide repeat (TPR)-like superfamily protein)
- CP29 (chloroplast RNA-binding protein 29)
- ECT10 (evolutionarily conserved C-terminal region 10)
- ECT2 (evolutionarily conserved C-terminal region 2)
- ECT3 (evolutionarily conserved C-terminal region 3)
- ECT4 (evolutionarily conserved C-terminal region 4)
- ECT5 (evolutionarily conserved C-terminal region 5)
- ECT8 (evolutionarily conserved C-terminal region 8)
- LARP1a (LA RNA-binding protein)
- MRL1 (Pentatricopeptide repeat (PPR) superfamily protein)
- PAB2 (poly(A) binding protein 2)
- UBA1A (RNA-binding (RRM/RBD/RNP motifs) family protein)
- UBA2A (UBP1-associated protein 2A)

GO term: negative regulation of mRNA catabolic process
Any process that stops, prevents or reduces the frequency, rate or extent of mRNA catabolic process.
Identifier: GO:1902373
Synonyms: down regulation of mRNA breakdown; down regulation of mRNA catabolic process; down regulation of mRNA catabolism; down regulation of mRNA degradation; down-regulation of mRNA breakdown; down-regulation of mRNA catabolic process
Parent terms: is a positive regulation of gene expression; is a regulation of mRNA catabolic process; is a negative regulation of RNA catabolic process; is a negative regulation of mRNA metabolic process
Regulates: negatively regulates mRNA catabolic process
Child terms with annotated genes: mRNA stabilization (14)
